neuromuscular junction development, skeletal muscle fiber (GO:0098529)
Rattus norvegicus, miEAA, GO Annotations indirect mature

microRNAs (2):
- rno-miR-9a-5p
- rno-miR-29a-3p
